LAMP5 (Homo sapiens): relations recorded in MSigDB transcription factor motif sets

LAMP5 has its expression controlled by ATF2; LEF1; NFIL3; POU2F1; RFX1; STAT5A; TEF; VDR; ZEB1.